Organism: Homo sapiens
Source: ChEA3, ARCHS4 co-expression library
Content: the 300 genes whose expression follows the factor's most closely across public RNA-seq samples

Co-expressed genes (300):
SLC6A16, CALCOCO2, ALDH9A1, CT45A5, MICOS10P3, CT45A6, HNRNPDP2, GAPDHP26, GCNT2P1, DDX53, IGKV2OR2-1, PTENP1, CDC40, STOX1, TCFL5, OR7E99P, OTUB2, SPATC1, ZBTB5, TBC1D3C, DUX4L33, KRTAP19-5, CHMP4BP1, TUBA3D, MTND2P11,
TBC1D3, UBTD2, TFDP3, GAGE12E, EI24P1, CACNA2D3, GOLGA6C, SSX2B, AKAP8P1, SSX2, RGS22, GOLGA8CP, GOLGA8G, MTCO2P8, GOLGA8F, GALNTL5, TBC1D29P, PPP1R26P2, SPATA31C1, MOSPD3, GSTM1, TEX14, TBC1D3L, NEK10, POTED,
TSPY7P, CHMP4B, GPC4, TUBA3E, MRPL45P1, OR6L1P, FUZ, ADAD2, GAGE12H, TBC1D3B, SPATA31C2, TKTL1, MTCO2P15, SSX3, MTX1, PACRGL, TDRD15, LRRC37A3, CT45A10, MISFA, RPL7P28, IQCC, CHST1, ENTHD1, HORMAD1,
MTND3P10, PSKH2, MRPL57, HMGN1P6, GOLGA6A, ANHX, NPIPA3, RNF17, RBM46, COPS7B, DMRTB1, RBMY1D, AKAP4, GAGE12J, ZMYND19, CT45A3, TTLL2, FAR1P1, CYCTP, TENT5D, TIMM8B, TSPY2, RBMY1B, CCNY, SMC1B,
COX6B2, ALG1L7P, APOOP1, FAM149B1P1, PTPN14, SMAP1, TEX15, DCAF4L2, HOXA2, TMPOP2, PRSS50, FMR1NB, BAD, ALKBH7, CT47A6, PHF7, HELLS, DOCK11P1, VPS35P1, MTND1P2, SPEM1, SSX4, SSX4B, KDM5B, RBMY1E,
DMRTC2, PRM1, CT45A7, MTND2P16, PRSS40A, OR52J2P, CSE1L, USP6, CHCHD2P7, BEND4, DDX4, SIK3, SPATA31D3, FEN1P1, HNRNPUL2, HERC5, BCLAF1P1, DMRT1, NPIPB15, RPS18P9, ZC2HC1A, ZNF3, CFAP74, TSPY6P, H1-6,
TSNAX, ZNF816-ZNF321P, OR4N2, CHCHD2P3, BCAS2P1, RPS6P20, CUL5, ZNF833P, SLC25A31, TPTE, MTND5P28, TDRD10, TRMT6, CLEC6A, OR4T1P, DPEP3, PPP1R2P2, TMOD2, ZFYVE9, NMT2, PIH1D2, ZNF705EP, FBXO47, CASC3, POLR3KP2,
ACTR3P2, LRRIQ4, SP3P, NENF, MAPK14, HSP90AA4P, STK31, AGAP14P, NAA40, SLC16A2, LUZP4, CCT5P2, TUBG1, NDUFB10P1, HSP90AA2P, CDCA7, GAGE2A, HSP90AA5P, MAGEA4, PASD1, TDRD6, OR8G3, TMCO5A, OR10P1, TMCO5B,
TOPAZ1, EFCAB7, CT45A1, PIWIL2, DAZ3, DSCR8, RAD21L1, ZSCAN2, RBMY1F, FBXL8, STX2, CCDC178, SAMD1, MTND1P23, AK9, TEX11, VN1R2, QTRT2, MICOS10, TTC39DP, ZNF622, HSP90AA6P, ADAD1, DPY19L2P1, HMOX2,
MED15P9, TDRD12, BRF1, BOLA2B, PRKACA, FAM9B, SLC36A3, ARB2BP, VN1R34P, ANKRD62, SMC3, MAP3K5, HSF5, CCDC179, TSPY1, WDR87, TSPYL5, DUX4L34, PABPC1P10, RPS6KL1, SPMIP9, MTND1P15, MXD3, RPL12P23, MEIOSIN,
CDKL4, DAZL, TSPYL6, VCX2, MORC1, DCAF1, OR4N4, CT45A11P, NIFKP3, DCAF12L1, SAGE1, ARHGEF26, ANKRD13B, TTK, RPL6P8, MYCBP, NDUFS5P3, BIK, KCNC3, PAGE2B, ZNF28, CCDC169, BBOX1, VENTXP3, DNAAF3,
MTCO1P14, SNAPC2, RPL21P108, ZNF98, CNOT1, POLR2F, EIF4A2P1, RBM15, MARK2P9, OVCH2, RPS20P4, SUPT20HL2, SLC44A3-AS1, DCAF4L1, DEFB134, PPP4R3C, KDM4D, P2RX6P, DUX4L47, CYLD, ACTG1P17, POTEB, POLR3D, MAGEB2, WASF4P

Transcription factor: ESX1 (ESX homeobox 1)
